# congenital nongoitrous hypothyroidism 7

Organism: Drosophila melanogaster
Source: Alliance of Genome Resources disease annotations
Evidence codes: IEA electronic annotation

A congenital hypothyroidism characterized by normal-to-low T4 and normal-to-high thyrotropin levels, with reduced or absent pituitary responsiveness to thyrotropin-releasing hormone that has material basis in homozygous or compound heterozygous mutation in the TRHR gene on chromosome 8q23.1.

Associated genes (1):
- ETHR (ETHR): implicated via orthology, IEA based on TRHR (Hsa)

Identifier: DOID:0111836
Synonyms: central hypothyroidism due to TRH receptor deficiency; CHNG7; generalized thyrotropin-releasing hormone resistance; resistance to thyrotropin-releasing hormone syndrome; TRH resistance syndrome; TRHR-RELATED CONDITION
Parent terms: is a autosomal recessive disease; is a Congenital Nongoitrous Hypothyroidism
